Organism: Homo sapiens
Source: RegNetwork

Targets (5):
SRPK1, DEK, YWHAG, FUS, SRRM2

Regulator: SRRM1 (serine and arginine repetitive matrix 1)
